Organism: Xenopus laevis
Source: Alliance of Genome Resources disease annotations
Evidence codes: IEA electronic annotation

Associated genes (4):
- col1a1.L (collagen, type I, alpha 1 L homeolog): implicated via orthology, IEA based on COL1A1 (Hsa)
- col1a1.S (collagen, type I, alpha 1 S homeolog): implicated via orthology, IEA based on COL1A1 (Hsa)
- col1a2.L (collagen type I alpha 2 L homeolog): implicated via orthology, IEA based on COL1A2 (Hsa)
- col1a2.S (collagen type I alpha 2 S homeolog): implicated via orthology, IEA based on COL1A2 (Hsa)

Disease: osteogenesis imperfecta type 4
An osteogenesis imperfecta that is characterized by bone fragility and normal sclerae and has material basis in dominantly inherited mutations in the COL1A1 gene on chromosome 17q21.33 or the COL1A2 gene on chromosome 7q21.3.
Identifier: DOID:0110340
Synonyms: OI4; OI, type IV; osteogenesis imperfecta type IV; osteogenesis imperfecta with normal sclera; osteogenesis imperfecta with normal sclerae
Parent terms: is a autosomal dominant disease; is a osteogenesis imperfecta
